Organism: Mus musculus
Source: Enrichr library MGI Mammalian Phenotype Level 4 2024
Set type: genes associated with a phenotype
Resource: http://www.informatics.jax.org/

Genes (18):
- Twist2 (twist basic helix-loop-helix transcription factor 2)
- Zfp36 (zinc finger protein 36)
- Atcay (ATCAY kinesin light chain interacting caytaxin)
- Wwox (WW domain-containing oxidoreductase)
- Bcl11b (B cell leukemia/lymphoma 11B)
- Ccr7 (C-C motif chemokine receptor 7)
- Atg5 (autophagy related 5)
- Hivep2 (human immunodeficiency virus type I enhancer binding protein 2)
- Alpl (alkaline phosphatase, liver/bone/kidney)
- Prss16 (serine protease 16 (thymus))
- Jak3 (Janus kinase 3)
- Ets1 (Ets proto-oncogene 1, transcription factor)
- Ikzf1 (IKAROS family zinc finger 1)
- Rfx5 (regulatory factor X, 5 (influences HLA class II expression))
- Ncaph2 (non-SMC condensin II complex, subunit H2)
- Lrfn2 (leucine rich repeat and fibronectin type III domain containing 2)
- Foxp3 (forkhead box P3)
- Fads2 (fatty acid desaturase 2)

Set: Abnormal Thymus Cortex Morphology MP:0002371
